# autosomal dominant intellectual developmental disorder 73

Organism: Homo sapiens
Source: Rat Genome Database disease ontology annotations
Evidence codes: IAGP association of genotype and phenotype

An autosomal dominant intellectual developmental disorder characterized by impaired intellectual development that ranges from mild to severe, speech delay, behavioral abnormalities, and nonspecific dysmorphic facial features that has material basis in heterozygous mutation in the TAF4 gene on chromosome 20q13.

Genes annotated directly (2):
- TAF4 (TATA-box binding protein associated factor 4): IAGP from ClinVar; IAGP from OMIM; IAGP from ClinVar PMID:25741868; 1 more
- DDX17 (DEAD-box helicase 17): IAGP from ClinVar PMID:25741868

Identifier: DOID:0061046
Synonyms: MRD73; T4ND; TAF4-RELATED DISORDERS; TAF4-related NDD; TAF4-related neurodevelopmental disorder
Parent terms: is a autosomal dominant intellectual developmental disorder
